# decreased size of the apical region

Organism: Xenopus laevis
Source: Xenbase phenotype annotations

An abnormal reduction in the size of the apical region.

Genes whose perturbation gives this phenotype (2):
- dsp.L (desmoplakin L homeolog): morpholino injection PMID:30935896
- dsp.S (desmoplakin S homeolog): morpholino injection PMID:30935896

Identifier: XPO:0128691
Synonyms: abnormally small apical region
